Organism: Homo sapiens
Source: DGIdb

Targets (10):
- AR (androgen receptor): DTC
- GMNN (geminin DNA replication inhibitor): DTC
- TP53 (tumor protein p53): DTC
- ATAD5 (ATPase family AAA domain containing 5): DTC
- HTT (huntingtin): DTC
- KDM4E (lysine demethylase 4E): DTC
- KDM4A (lysine demethylase 4A): DTC
- HSP90AA1 (heat shock protein 90 alpha family class A member 1): DTC
- OPRK1 (opioid receptor kappa 1): DTC, TTD
- EHMT2 (euchromatic histone lysine methyltransferase 2): DTC

Compound: CHLOROXINE
